mitotic spindle midzone assembly (GO:0051256)
Caenorhabditis elegans, WormEnrichr library GO Biological Process AutoRIF Predicted zscore

Set type: genes predicted for the term from their co-expression with genes already linked to it

Genes (200):
ani-1, apc-1, apc-17, aspm-1, athp-1, B0511.12, bltp-2, btf-1, C08F8.3, C27F2.7, C28A5.1, C28A5.2, C32D5.10, C49F5.6, C50B6.3, C50F2.2, capg-1, ccep-97, CD4.8, cdc-5L, cdk-1, cdk-2, cdt-2, cec-6, ced-3,
ced-9, cep-1, cin-4, citk-2, cku-70, cye-1, cyk-4, D1044.6, deps-1, dgtr-1, dna-2, dnsn-1, dog-1, drsh-1, dsh-2, duo-1, duo-3, ect-2, efl-1, egg-4, egg-5, egg-6, ekl-7, emb-5, F01G4.4,
F26G1.1, F33E11.3, F40F8.11, F54E12.2, F56D2.2, F59E12.1, fcd-2, gei-6, glh-3, glp-1, gon-4, gpr-2, gsox-1, H04D03.2, hat-1, hcf-1, hcp-1, hcp-2, hcp-4, hcp-6, herd-1, heri-1, him-1, him-17, hira-1,
hrde-1, hrpk-2, hsr-9, htp-3, icp-1, ints-7, isw-1, K05C4.4, K11H3.4, K12D12.5, klp-15, klp-16, klp-18, klp-19, knl-1, let-99, lex-1, lin-5, lin-54, lrg-1, M01F1.8, M04F3.5, maph-1.2, maph-1.3, mcm-10,
mcm-2, mcm-3, mcm-7, mel-28, memi-1, memi-2, mes-4, met-2, mip-1, mip-2, morc-1, mre-11, msh-2, msh-6, mut-7, nasp-2, nefr-1, nemp-1, nmy-2, nos-1, npp-10, npp-14, npp-15, npp-21, npp-3,
npp-5, npp-6, npp-8, orc-1, orc-4, par-3, phf-10, pid-5, pig-1, plk-1, pold-1, pole-1, ppm-1.D, pqn-59, prg-1, puf-10, puf-8, R119.1, rcor-1, rga-3, rif-1.1, rmh-1, rnr-1, rod-1, sas-1,
scc-1, scc-3, sep-1, set-21, set-9, sftb-1, sgo-1, sin-3, sinh-1, smc-3, smc-4, smc-6, smgl-2, snpc-4, spd-5, spdl-1, spt-16, srgp-1, sun-1, swsn-7, T07C4.3, T19B4.5, T19H12.2, T24D1.2, T26A5.2,
tbcd-1, tim-1, top-2, trcs-2, ubr-5, ulp-2, unc-59, unc-71, wago-1, wdr-5.3, wee-1.3, wrn-1, xpf-1, Y119C1A.1, Y43E12A.3, Y48G1BL.5, Y53F4B.9, Y57A10A.1, Y57A10A.31, ythc-2, zim-3, ztf-20, zwl-1, zyg-12, zyg-9
